USP2
Homo sapiens, miEAA, NPInter mature

microRNAs (17):
hsa-miR-4295, hsa-miR-301b-3p, hsa-miR-877-3p, hsa-miR-103a-2-5p, hsa-miR-148a-3p, hsa-miR-301a-3p, hsa-miR-454-3p, hsa-miR-107, hsa-miR-152-3p, hsa-miR-148b-3p, hsa-miR-130b-3p, hsa-miR-890, hsa-miR-1825, hsa-miR-382-3p, hsa-miR-621, hsa-miR-130a-3p, hsa-miR-508-3p
